Cell type: leaf mesophyll, leaf (part 2 of 4)
Species: Oryza sativa
Database: Plant Cell Marker DataBase
Plant Ontology: PO:0005645
Tissue: leaf

Markers, scrna-seq evidence, continued:
LOC_Os09g28060, LOC_Os02g41840, LOC_Os10g23900, LOC_Os02g38392, LOC_Os10g42250, LOC_Os04g52450, LOC_Os11g47560, LOC_Os08g25010, LOC_Os08g42040, LOC_Os10g21396, LOC_Os03g57520, LOC_Os10g36200, LOC_Os01g01350, LOC_Os04g36600, LOC_Os08g15322, LOC_Os02g31100, LOC_Os10g37510, LOC_Os05g46280, LOC_Os02g02480, LOC_Os11g44940, LOC_Os04g42930, LOC_Os04g09570, LOC_Os02g39330, LOC_Os09g36320, LOC_Os02g38440,
LOC_Os12g34890, LOC_Os01g02200, LOC_Os12g38760, LOC_Os08g04110, LOC_Os01g61814, LOC_Os02g24614, LOC_Os06g50300, LOC_Os04g56690, LOC_Os09g20350, LOC_Os03g49485, LOC_Os04g47140, LOC_Os05g50220, LOC_Os10g33910, LOC_Os02g48980, LOC_Os11g37970, LOC_Os03g15570, LOC_Os07g38360, LOC_Os05g46480, LOC_Os06g13180, LOC_Os01g40260, LOC_Os03g19020, LOC_Os03g37984, LOC_Os07g48490, LOC_Os01g52290, LOC_Os04g57720,
LOC_Os02g13060, LOC_Os03g19290, LOC_Os02g47780, LOC_Os09g08464, LOC_Os04g50060, LOC_Os06g51150, LOC_Os01g41220, LOC_Os02g39930, LOC_Os12g08210, LOC_Os03g21840, LOC_Os01g50030, LOC_Os09g26300, LOC_Os07g06620, LOC_Os11g37690, LOC_Os08g01090, LOC_Os06g40490, LOC_Os08g07540, LOC_Os01g19020, LOC_Os10g30600, LOC_Os05g25920, LOC_Os06g40704, LOC_Os03g18910, LOC_Os01g51920, LOC_Os02g34510, LOC_Os11g07600,
LOC_Os03g06090, LOC_Os05g27930, LOC_Os01g35789, LOC_Os10g42690, LOC_Os07g03820, LOC_Os01g13210, LOC_Os05g48010, LOC_Os07g41790, LOC_Os12g39310, LOC_Os01g10020, LOC_Os07g01904, LOC_Os05g14880, LOC_Os01g60190, LOC_Os06g01990, LOC_Os06g21550, LOC_Os11g31890, LOC_Os02g08260, LOC_Os09g10201, LOC_Os02g07450, LOC_Os09g21770, LOC_Os05g11990, LOC_Os06g13100, LOC_Os05g39680, LOC_Os02g30210, LOC_Os02g35329,
LOC_Os02g40664, LOC_Os11g02290, LOC_Os07g19444, LOC_Os09g38740, LOC_Os01g40860, LOC_Os03g40100, LOC_Os01g66520, LOC_Os06g18820, LOC_Os03g55870, LOC_Os06g15400, LOC_Os03g54100, LOC_Os06g09570, LOC_Os06g38320, LOC_Os11g05660, LOC_Os04g45070, LOC_Os02g47640, LOC_Os03g58790, LOC_Os04g40310, LOC_Os02g11760, LOC_Os05g44340, LOC_Os08g40620, LOC_Os03g63930, LOC_Os03g59225, LOC_Os06g10880, LOC_Os05g47650,
LOC_Os01g24440, LOC_Os05g33000, LOC_Os04g52600, LOC_Os05g08840, LOC_Os12g35610, LOC_Os12g37960, LOC_Os02g21460, LOC_Os09g34340, LOC_Os10g38780, LOC_Os03g22800, LOC_Os06g02540, LOC_Os02g30240, LOC_Os04g34600, LOC_Os11g39254, LOC_Os09g30490, LOC_Os10g33855, LOC_Os08g06480, LOC_Os07g41820, LOC_Os03g11410, LOC_Os12g36220, LOC_Os03g22330, LOC_Os01g46290, LOC_Os03g13810, LOC_Os10g37670, LOC_Os01g54560,
LOC_Os05g22730, LOC_Os10g37230, LOC_Os02g51040, LOC_Os05g40890, LOC_Os01g50100, LOC_Os09g31486, LOC_Os06g46900, LOC_Os02g08100, LOC_Os01g03940, LOC_Os11g14430, LOC_Os02g21890, LOC_Os05g01444, LOC_Os08g08110, LOC_Os12g42370, LOC_Os02g52780, LOC_Os01g71000, LOC_Os04g01240, LOC_Os03g50560, LOC_Os05g38170, LOC_Os08g39490, LOC_Os08g34150, LOC_Os04g44320, LOC_Os06g12390, LOC_Os04g52100, LOC_Os10g03440,
LOC_Os04g55850, LOC_Os03g13000, LOC_Os01g16640, LOC_Os08g01830, LOC_Os05g06750, LOC_Os08g37600, LOC_Os11g09010, LOC_Os11g02300, LOC_Os01g43370, LOC_Os03g60210, LOC_Os09g39200, LOC_Os01g03390, LOC_Os06g04390, LOC_Os01g54700, LOC_Os03g11100, LOC_Os01g05490, LOC_Os12g13170, LOC_Os04g39010, LOC_Os08g33720, LOC_Os02g24330, LOC_Os01g12580, LOC_Os10g20470, LOC_Os04g52260, LOC_Os03g20470, LOC_Os02g13530,
LOC_Os03g60419, LOC_Os06g34690, LOC_Os04g01300, LOC_Os02g31030, LOC_Os03g56410, LOC_Os08g31510, LOC_Os05g48820, LOC_Os01g02150, LOC_Os08g06010, LOC_Os09g19640, LOC_Os01g01307, LOC_Os07g07930, LOC_Os06g14510, LOC_Os02g39720, LOC_Os06g30820, LOC_Os07g38090, LOC_Os01g65950, LOC_Os02g37930, LOC_Os01g72080, LOC_Os03g22160, LOC_Os05g06490, LOC_Os09g08910, LOC_Os02g57190, LOC_Os07g42395, LOC_Os01g16240,
LOC_Os01g13740, LOC_Os01g71010, LOC_Os03g28160, LOC_Os03g51160, LOC_Os01g73120, LOC_Os01g14860, LOC_Os01g62610, LOC_Os08g25624, LOC_Os08g40610, LOC_Os07g36130, LOC_Os04g52700, LOC_Os06g47600, LOC_Os09g38920, LOC_Os12g43930, LOC_Os02g43700, LOC_Os07g48080, LOC_Os01g52260, LOC_Os01g27750, LOC_Os05g48690, LOC_Os01g57460, LOC_Os06g40090, LOC_Os01g27020, LOC_Os01g43080, LOC_Os08g22354, LOC_Os01g61440,
LOC_Os02g54360, LOC_Os12g35580, LOC_Os03g12180, LOC_Os02g24642, LOC_Os06g07923, LOC_Os03g10060, LOC_Os01g14690, LOC_Os10g22590, LOC_Os01g66544, LOC_Os05g45840, LOC_Os06g01630, LOC_Os10g21268, LOC_Os12g35640, LOC_Os08g45190, LOC_Os03g19720, LOC_Os02g42560, LOC_Os10g42100, LOC_Os09g32000, LOC_Os09g03190, LOC_Os03g58480, LOC_Os05g48630, LOC_Os02g21080, LOC_Os09g38320, LOC_Os05g10650, LOC_Os06g36490,
LOC_Os04g10400, LOC_Os05g15370, LOC_Os07g49280, LOC_Os01g31360, LOC_Os08g19210, LOC_Os01g61670, LOC_Os11g29500, LOC_Os01g05970, LOC_Os01g45640, LOC_Os02g30624, LOC_Os02g32590, LOC_Os03g03020, LOC_Os04g02354, LOC_Os07g47750, LOC_Os02g46320, LOC_Os03g08630, LOC_Os04g01230, LOC_Os02g35220, LOC_Os04g45900, LOC_Os11g38650, LOC_Os09g27970, LOC_Os04g45480, LOC_Os12g34062, LOC_Os09g23620, LOC_Os02g11840,
LOC_Os07g46852, LOC_Os06g47130, LOC_Os04g33830, LOC_Os02g56210, LOC_Os10g42710, LOC_Os03g13540, LOC_Os12g42420, LOC_Os01g46980, LOC_Os10g41550, LOC_Os05g50610, LOC_Os02g44820, LOC_Os06g50650, LOC_Os09g27700, LOC_Os03g60509, LOC_Os05g01994, LOC_Os09g38540, LOC_Os01g41610, LOC_Os12g35550, LOC_Os07g37650, LOC_Os07g26490, LOC_Os02g47744, LOC_Os12g15470, LOC_Os01g10820, LOC_Os07g33780, LOC_Os07g28644,
LOC_Os09g39462, LOC_Os09g11460, LOC_Os11g30484, LOC_Os12g14930, LOC_Os12g12850, LOC_Os06g06230, LOC_Os02g01740, LOC_Os10g38489, LOC_Os06g03850, LOC_Os03g21030, LOC_Os01g43420, LOC_Os06g17390, LOC_Os03g21380, LOC_Os06g35730, LOC_Os02g40840, LOC_Os02g10500, LOC_Os02g51430, LOC_Os12g38920, LOC_Os03g02160, LOC_Os08g30370, LOC_Os03g48930, LOC_Os03g10320, LOC_Os04g14810, LOC_Os05g03040, LOC_Os07g36600,
LOC_Os05g22614, LOC_Os07g39310, LOC_Os01g07090, LOC_Os09g36290, LOC_Os03g49710, LOC_Os03g21900, LOC_Os02g40784, LOC_Os06g48590, LOC_Os03g20560, LOC_Os03g10150, LOC_Os01g60790, LOC_Os04g45750, LOC_Os06g22394, LOC_Os01g32750, LOC_Os05g41080, LOC_Os07g40320, LOC_Os02g14840, LOC_Os04g34050, LOC_Os07g05480, LOC_Os08g29570, LOC_Os08g42590, LOC_Os08g24182, LOC_Os12g34092, LOC_Os03g52450, LOC_Os04g31910,
LOC_Os02g54830, LOC_Os01g21250, LOC_Os06g19690, LOC_Os06g44870, LOC_Os02g37940, LOC_Os10g39820, LOC_Os09g06970, LOC_Os03g15650, LOC_Os03g29240, LOC_Os01g59680, LOC_Os02g55770, LOC_Os07g49270, LOC_Os11g05410, LOC_Os07g02990, LOC_Os09g32680, LOC_Os06g15360, LOC_Os01g16120, LOC_Os01g69130, LOC_Os03g04260, LOC_Os08g09340, LOC_Os07g35280, LOC_Os02g02524, LOC_Os09g38790, LOC_Os12g13674, LOC_Os03g05620,
LOC_Os12g37690, LOC_Os02g53110, LOC_Os05g06270, LOC_Os03g63554, LOC_Os10g35370, LOC_Os01g11900, LOC_Os01g33050, LOC_Os01g40070, LOC_Os04g42380, LOC_Os03g19059, LOC_Os11g07280, LOC_Os04g12970, LOC_Os12g31850, LOC_Os07g09010, LOC_Os06g29180, LOC_Os08g44450, LOC_Os09g32500, LOC_Os05g02300, LOC_Os02g50810, LOC_Os05g44050, LOC_Os09g19952, LOC_Os03g38590, LOC_Os05g28280, LOC_Os03g07290, LOC_Os09g27030,
LOC_Os08g38880, LOC_Os02g43770, LOC_Os06g44250, LOC_Os09g20000, LOC_Os02g49980, LOC_Os01g48910, LOC_Os08g13920, LOC_Os12g44000, LOC_Os05g39960, LOC_Os04g42580, LOC_Os10g27340, LOC_Os03g56460, LOC_Os10g40490, LOC_Os05g41780, LOC_Os06g06250, LOC_Os02g04700, LOC_Os12g38000, LOC_Os04g48840, LOC_Os06g09270, LOC_Os04g56630, LOC_Os01g03760, LOC_Os03g60720, LOC_Os01g12200, LOC_Os06g39760, LOC_Os01g16220,
LOC_Os04g42000, LOC_Os02g57240, LOC_Os02g11750, LOC_Os08g04620, LOC_Os02g55200, LOC_Os09g26400, LOC_Os04g57390, LOC_Os02g50730, LOC_Os07g38840, LOC_Os07g47620, LOC_Os05g46840, LOC_Os03g23950, LOC_Os06g42790, LOC_Os01g69870, LOC_Os04g59420, LOC_Os07g12390, LOC_Os12g43750, LOC_Os04g55710, LOC_Os04g17100, LOC_Os11g19290, LOC_Os07g44310, LOC_Os07g37550, LOC_Os05g03150, LOC_Os02g18410, LOC_Os07g42890,
LOC_Os06g43710, LOC_Os06g04270, LOC_Os03g59310, LOC_Os01g15640, LOC_Os12g32180, LOC_Os01g56930, LOC_Os01g67600, LOC_Os01g48446, LOC_Os03g60600, LOC_Os10g28020, LOC_Os05g34650, LOC_Os04g49350, LOC_Os01g61460, LOC_Os02g38920, LOC_Os08g37670, LOC_Os03g10370, LOC_Os05g51160, LOC_Os11g28300, LOC_Os06g47270, LOC_Os02g02700, LOC_Os05g04520, LOC_Os07g38420, LOC_Os03g10180, LOC_Os03g52660, LOC_Os06g28524,
LOC_Os06g39875, LOC_Os03g57460, LOC_Os09g07360, LOC_Os01g67950, LOC_Os03g54790, LOC_Os11g08380, LOC_Os01g13660, LOC_Os03g52460, LOC_Os07g49200, LOC_Os10g41520, LOC_Os12g27930, LOC_Os01g68480, LOC_Os12g02040, LOC_Os03g16874, LOC_Os02g09810, LOC_Os03g55300, LOC_Os10g25830, LOC_Os07g40460, LOC_Os02g30380, LOC_Os05g46620, LOC_Os05g35266, LOC_Os03g64210, LOC_Os01g56490, LOC_Os01g57110, LOC_Os03g37864,
LOC_Os07g09580, LOC_Os02g36990, LOC_Os08g42570, LOC_Os03g61240, LOC_Os02g32990, LOC_Os01g54620, LOC_Os08g27070, LOC_Os09g34860, LOC_Os02g55610, LOC_Os08g37140, LOC_Os02g12870, LOC_Os03g32470, LOC_Os07g06450, LOC_Os12g10750, LOC_Os01g51670, LOC_Os02g14430, LOC_Os03g11340, LOC_Os05g29030, LOC_Os02g45660, LOC_Os01g02020, LOC_Os04g58330, LOC_Os03g06220, LOC_Os02g27950, LOC_Os03g54900, LOC_Os10g02040,
LOC_Os09g21689, LOC_Os01g58870, LOC_Os03g19400, LOC_Os04g21600, LOC_Os02g50710, LOC_Os10g39100, LOC_Os10g06510, LOC_Os02g47610, LOC_Os04g13210, LOC_Os03g09060, LOC_Os01g64810, LOC_Os05g01940, LOC_Os01g11340, LOC_Os03g40670, LOC_Os01g55270, LOC_Os02g03010, LOC_Os03g22370, LOC_Os05g33570, LOC_Os04g59200, LOC_Os05g49080, LOC_Os05g34760, LOC_Os08g44770, LOC_Os12g07550, LOC_Os07g22930, LOC_Os02g24598,
LOC_Os01g71090, LOC_Os08g27030, LOC_Os04g35290, LOC_Os03g46060, LOC_Os02g48350, LOC_Os05g29990, LOC_Os03g19070, LOC_Os04g48880, LOC_Os07g46280, LOC_Os11g42550, LOC_Os12g04934, LOC_Os03g08790, LOC_Os02g06890, LOC_Os05g38520, LOC_Os01g57030, LOC_Os12g41220, LOC_Os12g25660, LOC_Os03g60850, LOC_Os01g67030, LOC_Os02g52450, LOC_Os01g09770, LOC_Os03g43684, LOC_Os05g04620, LOC_Os12g13380, LOC_Os05g15820,
LOC_Os09g28100, LOC_Os01g40670, LOC_Os11g14220, LOC_Os03g46730, LOC_Os01g45250, LOC_Os09g34910, LOC_Os12g43350, LOC_Os04g55260, LOC_Os03g08860, LOC_Os06g39750, LOC_Os03g45220, LOC_Os02g06010, LOC_Os08g13320, LOC_Os01g61780, LOC_Os11g05562, LOC_Os02g48660, LOC_Os07g05950, LOC_Os06g05650, LOC_Os06g11290, LOC_Os04g53606, LOC_Os01g07970, LOC_Os02g07709, LOC_Os12g08770, LOC_Os09g38020, LOC_Os09g07614,
LOC_Os04g51630, LOC_Os07g14650, LOC_Os01g05064, LOC_Os06g28950, LOC_Os10g25550, LOC_Os02g39400, LOC_Os04g48380, LOC_Os01g37200, LOC_Os03g03900, LOC_Os01g54080, LOC_Os01g71170, LOC_Os01g72460, LOC_Os05g30530, LOC_Os06g09717, LOC_Os09g02814, LOC_Os08g45210, LOC_Os05g37700, LOC_Os10g33050, LOC_Os11g36340, LOC_Os04g49110, LOC_Os12g02570, LOC_Os06g43140, LOC_Os01g48000, LOC_Os08g10450, LOC_Os02g12850,
LOC_Os07g30130, LOC_Os05g33514, LOC_Os12g25494, LOC_Os01g69910, LOC_Os10g03850, LOC_Os02g32469, LOC_Os05g33310, LOC_Os08g38900, LOC_Os03g18510, LOC_Os07g32230, LOC_Os06g30370, LOC_Os03g44560, LOC_Os01g41190, LOC_Os08g35160, LOC_Os09g36280, LOC_Os08g06210, LOC_Os03g47960, LOC_Os06g46930, LOC_Os04g46280, LOC_Os03g53190, LOC_Os05g02940, LOC_Os02g03100, LOC_Os03g25400, LOC_Os02g16620, LOC_Os03g48830,
LOC_Os05g46430, LOC_Os07g08030, LOC_Os04g40874, LOC_Os08g16559, LOC_Os03g21230, LOC_Os02g09150, LOC_Os02g44870, LOC_Os01g73780, LOC_Os03g18230, LOC_Os03g60820, LOC_Os02g24080, LOC_Os08g06550, LOC_Os03g29980, LOC_Os05g51754, LOC_Os09g39440, LOC_Os07g47790, LOC_Os04g38390, LOC_Os07g37830, LOC_Os03g03034, LOC_Os01g60440, LOC_Os04g32480, LOC_Os08g44950, LOC_Os03g53880, LOC_Os04g56730, LOC_Os01g55830,
LOC_Os11g34140, LOC_Os03g56810, LOC_Os03g06520, LOC_Os03g49480, LOC_Os06g27770, LOC_Os02g43600, LOC_Os06g05130, LOC_Os07g06840, LOC_Os04g57690, LOC_Os03g08020, LOC_Os06g35970, LOC_Os05g27100, LOC_Os12g07010, LOC_Os02g47470, LOC_Os01g56630, LOC_Os10g41440, LOC_Os08g04310, LOC_Os08g38580, LOC_Os02g45820, LOC_Os02g50790, LOC_Os05g46200, LOC_Os08g33640, LOC_Os06g06160, LOC_Os03g63860, LOC_Os03g03200,
LOC_Os08g35420, LOC_Os05g07300, LOC_Os03g07440, LOC_Os01g14514, LOC_Os07g04530, LOC_Os02g32970, LOC_Os01g64570, LOC_Os11g18947, LOC_Os09g25070, LOC_Os01g58420, LOC_Os01g01060, LOC_Os05g02060, LOC_Os04g52361, LOC_Os02g42040, LOC_Os09g39940, LOC_Os02g32750, LOC_Os01g55340, LOC_Os09g38500, LOC_Os08g39630, LOC_Os02g47020, LOC_Os02g26720, LOC_Os11g05780, LOC_Os09g36480, LOC_Os07g37740, LOC_Os04g45370,
LOC_Os06g08170, LOC_Os07g42940, LOC_Os03g60780, LOC_Os02g32580, LOC_Os03g31679, LOC_Os01g51870, LOC_Os07g36210, LOC_Os01g70950, LOC_Os04g53680, LOC_Os04g35300, LOC_Os03g51580, LOC_Os06g14530, LOC_Os03g32580, LOC_Os02g02590, LOC_Os03g01222, LOC_Os12g37370, LOC_Os02g40900, LOC_Os12g34045, LOC_Os01g20780, LOC_Os05g51000, LOC_Os01g07530, LOC_Os01g07720, LOC_Os09g34070, LOC_Os02g45380, LOC_Os02g54590,
LOC_Os10g19910, LOC_Os02g35144, LOC_Os02g02750, LOC_Os12g24084, LOC_Os01g66980, LOC_Os10g35720, LOC_Os07g47590, LOC_Os03g45710, LOC_Os02g43820, LOC_Os01g61640, LOC_Os02g47970, LOC_Os02g57854, LOC_Os07g05830, LOC_Os02g56560, LOC_Os09g12600, LOC_Os08g07300, LOC_Os03g43720, LOC_Os05g10754, LOC_Os01g08600, LOC_Os01g73790, LOC_Os04g57890, LOC_Os10g21930, LOC_Os05g41610, LOC_Os05g33610, LOC_Os05g37450,
LOC_Os07g37420, LOC_Os03g21620, LOC_Os06g15390, LOC_Os04g52800, LOC_Os12g43560, LOC_Os01g17470, LOC_Os02g12794, LOC_Os02g47850, LOC_Os07g02200, LOC_Os08g40590, LOC_Os05g44070, LOC_Os09g29270, LOC_Os07g40580, LOC_Os06g09820, LOC_Os05g31290, LOC_Os04g52090, LOC_Os03g17810, LOC_Os01g64540, LOC_Os01g71990, LOC_Os03g58430, LOC_Os01g43140, LOC_Os12g17804, LOC_Os06g15420, LOC_Os06g45060, LOC_Os01g53140,
LOC_Os11g03420, LOC_Os01g65880, LOC_Os11g43620, LOC_Os01g31370, LOC_Os02g02940, LOC_Os03g09280, LOC_Os07g33350, LOC_Os02g53790, LOC_Os02g07780, LOC_Os07g08660, LOC_Os05g06014, LOC_Os03g60130, LOC_Os04g35090, LOC_Os09g33986, LOC_Os02g08364, LOC_Os05g16824, LOC_Os01g52790, LOC_Os07g41410, LOC_Os04g43160, LOC_Os01g08960, LOC_Os06g39590, LOC_Os04g44830, LOC_Os05g08600, LOC_Os01g59790, LOC_Os03g19280,
LOC_Os12g41810, LOC_Os02g53140, LOC_Os05g26840, LOC_Os10g42960, LOC_Os02g49870, LOC_Os02g41460, LOC_Os05g04380, LOC_Os01g72940, LOC_Os01g45750, LOC_Os12g28270, LOC_Os04g48830, LOC_Os01g24690, LOC_Os01g16670, LOC_Os01g47340, LOC_Os03g11440, LOC_Os06g16300, LOC_Os01g55780, LOC_Os05g40300, LOC_Os02g54060, LOC_Os10g41960, LOC_Os05g38000, LOC_Os11g43320, LOC_Os10g40730, LOC_Os05g27940, LOC_Os07g30790,
LOC_Os01g37350, LOC_Os06g04470, LOC_Os02g32120, LOC_Os03g12840, LOC_Os12g06870, LOC_Os11g05810, LOC_Os02g50940, LOC_Os01g12820, LOC_Os04g31700, LOC_Os01g43710, LOC_Os01g63250, LOC_Os11g47590, LOC_Os03g17000, LOC_Os03g21560, LOC_Os02g22480, LOC_Os12g08760, LOC_Os07g45350, LOC_Os02g39200, LOC_Os06g09830, LOC_Os01g12270, LOC_Os01g71624, LOC_Os02g58080, LOC_Os03g60939, LOC_Os03g24590, LOC_Os02g17534,
LOC_Os02g54890, LOC_Os01g61720, LOC_Os07g16364, LOC_Os09g28050, LOC_Os08g39450, LOC_Os08g31810, LOC_Os03g12110, LOC_Os03g31490, LOC_Os03g19250, LOC_Os03g56580, LOC_Os03g19930, LOC_Os01g16540, LOC_Os01g23590, LOC_Os03g49210, LOC_Os01g01700, LOC_Os05g47480, LOC_Os02g07870, LOC_Os03g01130, LOC_Os07g43950, LOC_Os12g40115, LOC_Os02g05744, LOC_Os03g22380, LOC_Os08g41990, LOC_Os03g02550, LOC_Os04g33470,
LOC_Os02g30410, LOC_Os12g12360, LOC_Os06g41240, LOC_Os02g52420, LOC_Os07g14150, LOC_Os02g10040, LOC_Os02g39790, LOC_Os01g03330, LOC_Os01g50460, LOC_Os02g36550, LOC_Os08g37874, LOC_Os03g58690, LOC_Os02g37862, LOC_Os02g55140, LOC_Os04g39110, LOC_Os07g31884, LOC_Os01g18530, LOC_Os05g04170, LOC_Os03g60090, LOC_Os11g06440, LOC_Os06g45510, LOC_Os04g52120, LOC_Os01g21860, LOC_Os11g24070, LOC_Os05g03750,
LOC_Os10g06000, LOC_Os02g01560, LOC_Os03g17790, LOC_Os11g42790, LOC_Os01g59130, LOC_Os02g56380, LOC_Os12g37910, LOC_Os06g47200, LOC_Os07g09000, LOC_Os08g40690, LOC_Os04g55920, LOC_Os10g31320, LOC_Os02g09400, LOC_Os01g53920, LOC_Os10g30450, LOC_Os07g08770, LOC_Os02g03860, LOC_Os04g53240, LOC_Os01g58400, LOC_Os09g07320, LOC_Os05g11560, LOC_Os02g44500, LOC_Os02g39070, LOC_Os12g36194, LOC_Os12g33922,
LOC_Os12g03060, LOC_Os05g38880, LOC_Os06g48030, LOC_Os05g39990, LOC_Os05g01250, LOC_Os04g47970, LOC_Os04g52370, LOC_Os02g48820, LOC_Os05g46460, LOC_Os03g41130, LOC_Os06g39716, LOC_Os04g50110, LOC_Os05g04550, LOC_Os01g22520, LOC_Os01g73620, LOC_Os03g15870, LOC_Os04g41540, LOC_Os09g25570, LOC_Os07g06820, LOC_Os01g04370, LOC_Os06g07600, LOC_Os06g46680, LOC_Os10g34180, LOC_Os11g04480, LOC_Os03g10340,
LOC_Os02g16600, LOC_Os01g61330, LOC_Os12g36210, LOC_Os07g04910, LOC_Os02g57810, LOC_Os10g41380, LOC_Os06g40640, LOC_Os04g41340, LOC_Os02g50110, LOC_Os01g12190, LOC_Os02g45480, LOC_Os06g09840, LOC_Os10g26150, LOC_Os02g02720, LOC_Os03g07910, LOC_Os03g03164, LOC_Os07g23660, LOC_Os02g52314, LOC_Os05g34170, LOC_Os09g26310, LOC_Os02g54130, LOC_Os10g38110, LOC_Os01g58020, LOC_Os08g32080, LOC_Os01g62300,
LOC_Os01g57958, LOC_Os07g44410, LOC_Os04g16450, LOC_Os01g08090, LOC_Os04g28250, LOC_Os12g13590, LOC_Os01g09220, LOC_Os02g43519, LOC_Os02g32350, LOC_Os01g49910, LOC_Os10g39010, LOC_Os03g16390, LOC_Os04g28180, LOC_Os05g41795, LOC_Os01g59150, LOC_Os04g57680, LOC_Os10g05980, LOC_Os05g51180, LOC_Os02g56120, LOC_Os03g25790, LOC_Os01g02300, LOC_Os02g03230, LOC_Os03g17310, LOC_Os07g40710, LOC_Os03g52130,
LOC_Os08g23150, LOC_Os09g32169, LOC_Os11g29870, LOC_Os03g52380, LOC_Os02g07680, LOC_Os03g06620, LOC_Os07g39260, LOC_Os02g01540, LOC_Os09g34310, LOC_Os07g42950, LOC_Os04g08550, LOC_Os06g16420, LOC_Os03g61570, LOC_Os06g03910, LOC_Os03g16980, LOC_Os02g42990, LOC_Os05g11120, LOC_Os10g33810, LOC_Os10g42610, LOC_Os04g39440, LOC_Os08g40200, LOC_Os12g02520, LOC_Os04g38900, LOC_Os02g43790, LOC_Os07g47640,
LOC_Os06g03810, LOC_Os03g61160, LOC_Os03g14450, LOC_Os09g36520, LOC_Os08g04630, LOC_Os01g40570, LOC_Os10g29660, LOC_Os02g45040, LOC_Os06g05430, LOC_Os06g44034, LOC_Os04g49540, LOC_Os05g45020, LOC_Os04g25550, LOC_Os07g10770, LOC_Os02g05920, LOC_Os01g74200, LOC_Os02g48620, LOC_Os06g06910, LOC_Os05g43670, LOC_Os01g65920, LOC_Os03g05750, LOC_Os08g35190, LOC_Os02g43280, LOC_Os07g37890, LOC_Os12g06490,
LOC_Os05g33520, LOC_Os07g02850, LOC_Os09g10930, LOC_Os03g12030, LOC_Os01g72860, LOC_Os03g43650, LOC_Os05g31740, LOC_Os04g58800, LOC_Os01g62584, LOC_Os01g39136, LOC_Os06g30910, LOC_Os04g46220, LOC_Os03g26870, LOC_Os06g43570, LOC_Os07g10720, LOC_Os12g17830, LOC_Os02g43850, LOC_Os02g56530, LOC_Os08g41290, LOC_Os05g49060, LOC_Os05g07650, LOC_Os08g30554, LOC_Os04g32320, LOC_Os08g44850, LOC_Os05g37330,
LOC_Os03g50210, LOC_Os06g10050, LOC_Os10g11140, LOC_Os03g22420, LOC_Os09g09650, LOC_Os12g09570, LOC_Os03g07170, LOC_Os05g40950, LOC_Os07g31540, LOC_Os07g08330, LOC_Os10g41710, LOC_Os02g52260, LOC_Os03g04340, LOC_Os02g51740, LOC_Os12g13550, LOC_Os11g37890, LOC_Os08g02490, LOC_Os03g43570, LOC_Os01g42380, LOC_Os09g37600, LOC_Os07g02940, LOC_Os05g48330, LOC_Os07g36190, LOC_Os02g42450, LOC_Os05g44270,
LOC_Os05g27950, LOC_Os10g36660, LOC_Os01g47080, LOC_Os01g52890, LOC_Os04g40180, LOC_Os10g39760, LOC_Os02g30810, LOC_Os08g17320, LOC_Os07g42590, LOC_Os04g42250, LOC_Os07g32460, LOC_Os10g35850, LOC_Os11g24560, LOC_Os05g24010, LOC_Os01g59060, LOC_Os04g17660, LOC_Os08g02120, LOC_Os01g56580, LOC_Os08g39270, LOC_Os01g67680, LOC_Os01g03040, LOC_Os07g07320, LOC_Os08g34210, LOC_Os01g02920, LOC_Os01g35580,
LOC_Os05g02410, LOC_Os10g06580, LOC_Os05g38660, LOC_Os05g28090, LOC_Os11g47530, LOC_Os03g17450, LOC_Os09g39180, LOC_Os02g26850, LOC_Os04g44530, LOC_Os08g39980, LOC_Os05g48890, LOC_Os10g38590, LOC_Os09g37012, LOC_Os10g41720, LOC_Os07g01100, LOC_Os02g49332, LOC_Os06g49110, LOC_Os09g38960, LOC_Os10g34795, LOC_Os06g04650, LOC_Os08g39350, LOC_Os04g57440, LOC_Os03g18454, LOC_Os08g32850, LOC_Os08g19830,
LOC_Os01g67850, LOC_Os04g56430, LOC_Os11g44870, LOC_Os05g38720, LOC_Os02g48210, LOC_Os06g38764, LOC_Os01g21034, LOC_Os06g02370, LOC_Os01g37800, LOC_Os09g04790, LOC_Os07g33650, LOC_Os01g39270, LOC_Os12g25690, LOC_Os12g34524, LOC_Os01g14040, LOC_Os03g07960, LOC_Os03g03720, LOC_Os07g31370, LOC_Os02g05330, LOC_Os01g54510, LOC_Os03g19370, LOC_Os02g07044, LOC_Os05g24970, LOC_Os06g25605, LOC_Os01g12460,
LOC_Os07g29640, LOC_Os05g43060, LOC_Os01g11160, LOC_Os01g31690, LOC_Os03g56670, LOC_Os01g09540, LOC_Os04g43820, LOC_Os05g50100, LOC_Os08g09350, LOC_Os11g27540, LOC_Os02g10970, LOC_Os10g30790, LOC_Os07g44650, LOC_Os07g41750, LOC_Os08g43510, LOC_Os01g06490, LOC_Os02g55980, LOC_Os03g16709, LOC_Os03g25050, LOC_Os01g49900, LOC_Os12g16350, LOC_Os05g32110, LOC_Os01g50440, LOC_Os02g52010, LOC_Os02g33580,
LOC_Os02g02710, LOC_Os01g55190, LOC_Os11g25260, LOC_Os09g29980, LOC_Os02g13960, LOC_Os03g02680, LOC_Os11g02350, LOC_Os12g26044, LOC_Os04g56320, LOC_Os09g25090, LOC_Os07g14090, LOC_Os01g43870, LOC_Os01g34480, LOC_Os04g38330, LOC_Os07g39730, LOC_Os03g19650, LOC_Os09g28550, LOC_Os04g39350, LOC_Os08g35480, LOC_Os01g13060, LOC_Os10g32400, LOC_Os04g35240, LOC_Os02g08420, LOC_Os06g38056, LOC_Os02g51500,
LOC_Os02g45200, LOC_Os02g46420, LOC_Os07g18750, LOC_Os10g13850, LOC_Os07g40290, LOC_Os10g14194, LOC_Os07g04500, LOC_Os05g50190, LOC_Os01g10180, LOC_Os03g59090, LOC_Os01g22370, LOC_Os01g68300, LOC_Os04g16874, LOC_Os06g12630, LOC_Os01g64470, LOC_Os05g29920, LOC_Os03g01910, LOC_Os02g03130, LOC_Os08g33460, LOC_Os05g50480, LOC_Os06g01700, LOC_Os02g39290, LOC_Os12g04204, LOC_Os02g48080, LOC_Os04g57600,
LOC_Os06g45120, LOC_Os01g74520, LOC_Os04g49360, LOC_Os03g08624, LOC_Os09g32976, LOC_Os04g39020, LOC_Os08g09010, LOC_Os01g67500, LOC_Os05g43850, LOC_Os03g29470, LOC_Os03g05690, LOC_Os05g48320, LOC_Os08g36320, LOC_Os02g14130, LOC_Os08g38270, LOC_Os12g13640, LOC_Os11g05050, LOC_Os03g03510, LOC_Os04g54870, LOC_Os03g61090, LOC_Os10g31780, LOC_Os02g45810, LOC_Os07g39520, LOC_Os11g30760, LOC_Os01g48760,
LOC_Os01g10950, LOC_Os07g06660, LOC_Os07g01480, LOC_Os03g61810, LOC_Os05g31670, LOC_Os10g32810, LOC_Os01g01340, LOC_Os11g04560, LOC_Os01g69110, LOC_Os10g42620, LOC_Os01g66720, LOC_Os05g04700, LOC_Os02g52650, LOC_Os01g04200, LOC_Os05g40420, LOC_Os04g32590, LOC_Os09g07920, LOC_Os03g60480, LOC_Os03g46910, LOC_Os01g01620, LOC_Os11g37640, LOC_Os10g39770, LOC_Os11g45280, LOC_Os08g15296, LOC_Os01g72130,
LOC_Os06g20820, LOC_Os01g64090, LOC_Os02g27760, LOC_Os10g35840, LOC_Os01g48040, LOC_Os01g03650, LOC_Os01g55030, LOC_Os09g38570, LOC_Os03g57880, LOC_Os02g05830, LOC_Os03g10940, LOC_Os03g55820, LOC_Os04g35790, LOC_Os12g33958, LOC_Os07g26550, LOC_Os07g01870, LOC_Os06g02510, LOC_Os06g41010, LOC_Os03g56610, LOC_Os07g38000, LOC_Os06g39040, LOC_Os11g36200, LOC_Os01g46700, LOC_Os10g32820, LOC_Os02g31874,
LOC_Os06g04500, LOC_Os09g26670, LOC_Os12g41630, LOC_Os02g56270, LOC_Os01g62880, LOC_Os02g16490, LOC_Os12g35670, LOC_Os06g10890, LOC_Os07g09970, LOC_Os04g45930, LOC_Os08g03880, LOC_Os12g29550, LOC_Os02g57430, LOC_Os05g49050, LOC_Os09g27820, LOC_Os02g34410, LOC_Os05g01050, LOC_Os02g08180, LOC_Os02g05930, LOC_Os04g48020, LOC_Os05g08620, LOC_Os07g39710, LOC_Os08g28710, LOC_Os05g40010, LOC_Os03g60400,
LOC_Os10g35110, LOC_Os03g61960, LOC_Os08g37370, LOC_Os05g45220, LOC_Os12g32986, LOC_Os03g56220, LOC_Os03g02300, LOC_Os02g38300, LOC_Os03g24600, LOC_Os08g42370, LOC_Os07g07030, LOC_Os11g18170, LOC_Os11g06720, LOC_Os01g22990, LOC_Os08g33100, LOC_Os04g35920, LOC_Os04g58200, LOC_Os04g59040, LOC_Os03g03640, LOC_Os05g33380, LOC_Os02g09590, LOC_Os05g33100, LOC_Os08g43130, LOC_Os09g37910, LOC_Os06g50154,
LOC_Os01g22090, LOC_Os04g46010, LOC_Os01g48420, LOC_Os02g48990, LOC_Os10g38140, LOC_Os12g32280, LOC_Os07g06590, LOC_Os03g04030, LOC_Os06g13880, LOC_Os04g52180, LOC_Os08g40420, LOC_Os08g44860, LOC_Os10g37190, LOC_Os04g58130, LOC_Os07g08970, LOC_Os01g14070, LOC_Os02g13950, LOC_Os10g37980, LOC_Os01g34620, LOC_Os11g05170, LOC_Os01g36890, LOC_Os06g43840, LOC_Os01g58000, LOC_Os12g04020, LOC_Os01g68940,
LOC_Os02g52160, LOC_Os07g48620, LOC_Os01g60110, LOC_Os01g20030, LOC_Os01g66990, LOC_Os02g42320, LOC_Os06g47530, LOC_Os07g05470, LOC_Os08g38960, LOC_Os03g44820, LOC_Os04g30420, LOC_Os02g13370, LOC_Os06g38430, LOC_Os01g51690, LOC_Os09g39380, LOC_Os07g08760, LOC_Os02g24576, LOC_Os01g73230, LOC_Os01g09080, LOC_Os09g26460, LOC_Os02g56700, LOC_Os10g30870, LOC_Os02g56020, LOC_Os01g05150, LOC_Os03g29680,
LOC_Os02g28980, LOC_Os11g14140, LOC_Os03g15780, LOC_Os02g11820, LOC_Os07g26690, LOC_Os05g03630, LOC_Os10g42830, LOC_Os03g08730, LOC_Os04g52750, LOC_Os02g44010, LOC_Os01g50700, LOC_Os02g34460, LOC_Os09g33480, LOC_Os01g19400, LOC_Os08g20680, LOC_Os07g32650, LOC_Os02g39140, LOC_Os01g15900, LOC_Os01g03360, LOC_Os05g38580, LOC_Os08g02996, LOC_Os10g17260, LOC_Os06g50920, LOC_Os01g35990, LOC_Os01g15979,
LOC_Os01g15000, LOC_Os05g02770, LOC_Os08g34640, LOC_Os01g47680, LOC_Os09g24690, LOC_Os01g67090, LOC_Os10g35070, LOC_Os06g33880, LOC_Os10g20240, LOC_Os03g11900, LOC_Os04g57790, LOC_Os10g26990, LOC_Os12g32284, LOC_Os10g02240, LOC_Os02g01510, LOC_Os06g47120, LOC_Os02g09960, LOC_Os02g26770, LOC_Os10g14180, LOC_Os11g43900, LOC_Os01g59740, LOC_Os09g15770, LOC_Os09g36976, LOC_Os03g13380, LOC_Os07g42200,
LOC_Os11g16310, LOC_Os07g38300, LOC_Os11g19460, LOC_Os01g35040, LOC_Os05g13904, LOC_Os03g10140, LOC_Os10g21230, LOC_Os01g52610, LOC_Os03g11420, LOC_Os11g38160, LOC_Os11g41900, LOC_Os04g51940, LOC_Os02g43690, LOC_Os04g53470, LOC_Os09g17049, LOC_Os07g44070, LOC_Os05g30810, LOC_Os07g05620, LOC_Os11g19149, LOC_Os02g30470, LOC_Os04g35520, LOC_Os09g33980, LOC_Os03g27080, LOC_Os01g36790, LOC_Os03g10500,
LOC_Os01g48280, LOC_Os10g01060, LOC_Os03g07370, LOC_Os12g13320, LOC_Os03g58040, LOC_Os08g34720, LOC_Os07g22510, LOC_Os08g06040, LOC_Os03g55290, LOC_Os09g21460, LOC_Os01g47070, LOC_Os02g48340, LOC_Os01g46070, LOC_Os03g28940, LOC_Os10g23050, LOC_Os11g29190, LOC_Os02g06170, LOC_Os03g16700, LOC_Os03g22890, LOC_Os04g30780, LOC_Os07g33280, LOC_Os12g24020, LOC_Os01g03740, LOC_Os08g42870, LOC_Os01g62010,
LOC_Os09g28810, LOC_Os08g30020, LOC_Os01g14950, LOC_Os03g27450, LOC_Os06g04620, LOC_Os02g47650, LOC_Os04g32660, LOC_Os04g31350, LOC_Os07g44350, LOC_Os04g55960, LOC_Os01g09570, LOC_Os05g31770, LOC_Os12g10720, LOC_Os05g49230, LOC_Os12g39400, LOC_Os04g38970, LOC_Os01g09020, LOC_Os12g29340, LOC_Os02g02620, LOC_Os03g02780, LOC_Os04g57770, LOC_Os02g48560, LOC_Os01g50940, LOC_Os08g33540, LOC_Os02g42890,
LOC_Os05g48750, LOC_Os02g43430, LOC_Os01g54940, LOC_Os02g57640, LOC_Os12g34012, LOC_Os01g57470, LOC_Os02g43870, LOC_Os09g33950, LOC_Os02g35940, LOC_Os02g45780, LOC_Os03g51390, LOC_Os12g35630, LOC_Os10g32840, LOC_Os04g45130, LOC_Os10g35990, LOC_Os01g13160, LOC_Os06g39912, LOC_Os02g57120, LOC_Os07g01300, LOC_Os01g14420, LOC_Os04g33110, LOC_Os04g34370, LOC_Os06g06770, LOC_Os04g38914, LOC_Os01g48390
